PD086058
Homo sapiens, Probes & Drugs

Targets (5):
- CDK6 (cyclin dependent kinase 6): biochemical pActivity 7.92
- CDK2 (cyclin dependent kinase 2): biochemical pActivity 8.47
- CDK1 (cyclin dependent kinase 1): biochemical pActivity 9.0
- GSK3B (glycogen synthase kinase 3 beta): biochemical pActivity 7.89
- CDK4 (cyclin dependent kinase 4): biochemical pActivity 8.19
